# negative regulation of iron ion transport

Organism: Canis lupus familiaris
Source: Gene Ontology annotations
Aspect: biological process
Evidence codes: IEA electronic annotation

Any process that stops, prevents, or reduces the frequency, rate or extent of the directed movement of iron ions into, out of or within a cell, or between cells, by means of some agent such as a transporter or pore.

Genes annotated directly (1):
- B2M (beta-2-microglobulin): involved in, IEA

Further genes annotated to more specific terms (2):
- HAMP (hepcidin antimicrobial peptide)
- ISCU (iron-sulfur cluster assembly enzyme)

Identifier: GO:0034757
Synonyms: down regulation of iron ion transport; down-regulation of iron ion transport; downregulation of iron ion transport; negative regulation of iron transport
Parent terms: is a regulation of iron ion transport; is a negative regulation of monoatomic ion transport
Regulates: negatively regulates iron ion transport
Child terms with annotated genes: negative regulation of iron ion transmembrane transport (2)
